Set: CREM
Species: Homo sapiens
Database: Enrichr library Transcription Factor PPIs
Set type: proteins that physically interact with the named protein or belong to its complex

Genes (39):
- ANAPC7 (anaphase promoting complex subunit 7)
- ATF1 (activating transcription factor 1)
- ATXN1 (ataxin 1)
- CAMK2A (calcium/calmodulin dependent protein kinase II alpha)
- CAMK2D (calcium/calmodulin dependent protein kinase II delta)
- CAMK2G (calcium/calmodulin dependent protein kinase II gamma)
- CAMK4 (calcium/calmodulin dependent protein kinase IV)
- CASP8AP2 (caspase 8 associated protein 2)
- CD34 (CD34 molecule)
- CDC34 (cell division cycle 34, ubiquitin conjugating enzyme)
- CDK1 (cyclin dependent kinase 1)
- CREB1 (cAMP responsive element binding protein 1)
- CREB3L1 (cAMP responsive element binding protein 3 like 1)
- CREB3L4 (cAMP responsive element binding protein 3 like 4)
- CREBBP (CREB binding lysine acetyltransferase)
- CSNK1A1 (casein kinase 1 alpha 1)
- CSNK2A1 (casein kinase 2 alpha 1)
- CSNK2A2 (casein kinase 2 alpha 2)
- EMP3 (epithelial membrane protein 3 (MAM blood group))
- FHL5 (four and a half LIM domains 5)
- GSK3A (glycogen synthase kinase 3 alpha)
- GSK3B (glycogen synthase kinase 3 beta)
- HDAC1 (histone deacetylase 1)
- HIRA (histone cell cycle regulator)
- KCNIP3 (potassium voltage-gated channel interacting protein 3)
- MAPK3 (mitogen-activated protein kinase 3)
- NFIL3 (nuclear factor, interleukin 3 regulated)
- PIAS3 (protein inhibitor of activated STAT 3)
- PRKACA (protein kinase cAMP-activated catalytic subunit alpha)
- PRKCA (protein kinase C alpha)
- RPS6KB1 (ribosomal protein S6 kinase B1)
- SMC2 (structural maintenance of chromosomes 2)
- SP100 (SP100 nuclear body protein)
- SPI1 (Spi-1 proto-oncogene)
- TAF4 (TATA-box binding protein associated factor 4)
- TBP (TATA-box binding protein)
- UBC (ubiquitin C)
- UBE2I (ubiquitin conjugating enzyme E2 I)
- XPO1 (exportin 1)
